Organism: Saccharomyces cerevisiae
Source: YeastEnrichr library KEGG 2019
Set type: genes taking part in a curated pathway

Genes (11):
AMD2, HIS5, ALD2, HPA3, ARO9, ARO10, HPA2, ALD3, AAT2, ARO8, AAT1

Set: Phenylalanine metabolism
